Set: BL6688 (ASH1L)
Species: Homo sapiens
Database: Harmonizome dataset NURSA Protein Complexes
Set type: protein complex
Association: protein-protein complex associations by identification of protein in complex recovered using IP-MS
Measurement: protein complex by immuno-precipitation followed by mass spectrometry

Genes (74):
- ACTL6A (actin like 6A)
- ASH1L (ASH1 like histone lysine methyltransferase)
- B3GLCT (beta 3-glucosyltransferase)
- CCAR2 (cell cycle and apoptosis regulator 2)
- CCT8 (chaperonin containing TCP1 subunit 8)
- CD2BP2 (CD2 cytoplasmic tail binding protein 2)
- CNTD1 (cyclin N-terminal domain containing 1)
- CPD (carboxypeptidase D)
- DBT (dihydrolipoamide branched chain transacylase E2)
- DDX3Y (DEAD-box helicase 3 Y-linked)
- DDX5 (DEAD-box helicase 5)
- DNM1L (dynamin 1L)
- DSP (desmoplakin)
- ECHDC1 (ethylmalonyl-CoA decarboxylase 1)
- EEF1A1 (eukaryotic translation elongation factor 1 alpha 1)
- EEF1B2 (eukaryotic translation elongation factor 1 beta 2)
- EEF1G (eukaryotic translation elongation factor 1 gamma)
- EIF4A2 (eukaryotic translation initiation factor 4A2)
- FLNA (filamin A)
- FNBP4 (formin binding protein 4)
- GLYR1 (glyoxylate reductase 1 homolog)
- HAO1 (hydroxyacid oxidase 1)
- HK1 (hexokinase 1)
- HNRNPM (heterogeneous nuclear ribonucleoprotein M)
- HNRNPU (heterogeneous nuclear ribonucleoprotein U)
- HSP90AB1 (heat shock protein 90 alpha family class B member 1)
- HSPA1B (heat shock protein family A (Hsp70) member 1B)
- HSPA1L (heat shock protein family A (Hsp70) member 1 like)
- HSPA2 (heat shock protein family A (Hsp70) member 2)
- HSPA5 (heat shock protein family A (Hsp70) member 5)
- HSPA6 (heat shock protein family A (Hsp70) member 6)
- HSPA8 (heat shock protein family A (Hsp70) member 8)
- HSPB1 (heat shock protein family B (small) member 1)
- INSM1 (INSM transcriptional repressor 1)
- KDM1A (lysine demethylase 1A)
- LCN1 (lipocalin 1)
- LYZ (lysozyme)
- MKI67 (marker of proliferation Ki-67)
- MORF4L2 (mortality factor 4 like 2)
- NUCLEOLIN (nucleolin multifunctional protein)
- NUMA1 (nuclear mitotic apparatus protein 1)
- PCBP1 (poly(rC) binding protein 1)
- PCBP2 (poly(rC) binding protein 2)
- PCMTD1 (protein-L-isoaspartate (D-aspartate) O-methyltransferase domain containing 1)
- PLOD3 (procollagen-lysine,2-oxoglutarate 5-dioxygenase 3)
- POLDIP3 (DNA polymerase delta interacting protein 3)
- POLR1E (RNA polymerase I subunit E)
- POLR2E (RNA polymerase II, I and III subunit E)
- RBBP7 (RB binding protein 7, chromatin remodeling factor)
- RBM10 (RNA binding motif protein 10)
- RFC4 (replication factor C subunit 4)
- RPAP3 (RNA polymerase II associated protein 3)
- RPL10A (ribosomal protein L10a)
- RPL7 (ribosomal protein L7)
- RPLP0 (ribosomal protein lateral stalk subunit P0)
- RPS4X (ribosomal protein S4 X-linked)
- RUVBL2 (RuvB like AAA ATPase 2)
- SF3B1 (splicing factor 3b subunit 1)
- SYNM (synemin)
- TNFAIP3 (TNF alpha induced protein 3)
- TOP2A (DNA topoisomerase II alpha)
- TPR (translocated promoter region, nuclear basket protein)
- TUBA1C (tubulin alpha 1c)
- TUBA3E (tubulin alpha 3e)
- TUBB (tubulin beta class I)
- TUBB2A (tubulin beta 2A class IIa)
- TUBB4B (tubulin beta 4B class IVb)
- TUBB6 (tubulin beta 6 class V)
- UBAP2L (ubiquitin associated protein 2 like)
- UBQLN4 (ubiquilin 4)
- URI1 (URI1 prefoldin like chaperone)
- VIM (vimentin)
- WTAP (WT1 associated protein)
- ZFP91 (ZFP91 zinc finger protein, atypical E3 ubiquitin ligase)
